regulation of ATP biosynthetic process (GO:2001169)
Mus musculus, miEAA, GO Annotations indirect mature

microRNAs (4):
- mmu-miR-15a-5p
- mmu-miR-181b-5p
- mmu-miR-7b-5p
- mmu-miR-9-5p
